ABarpp
Caenorhabditis elegans, Alliance of Genome Resources curated wild-type expression

embryonic cell

Identifier: WBbt:0006046
Parent terms: is a embryonic cell

Genes expressed here (23):
- ref-1 (Regulator of fusion ref-1): (Nematoda Life Stage, in situ reporter) PMID:16376329
- tbx-8 (T-box transcription factor tbx-8): (Nematoda Life Stage, RNA in situ) PMID:15066124
- egl-18 (Putative transcription factor egl-18): (Nematoda Life Stage, in situ reporter) PMID:11532911
- tbx-9 (T-box transcription factor tbx-9): (Nematoda Life Stage, RNA in situ) PMID:15066124
- elt-6 (Transcription factor elt-6): (Nematoda Life Stage, in situ reporter) PMID:11532911
- ceh-13 (Homeobox protein ceh-13): (Nematoda Life Stage, immunohistochemistry) PMID:9334268; (Nematoda Life Stage, immunohistochemistry) PMID:10068646; 1 more
- scc-1 (Sister chromatid cohesion protein 1): (Nematoda Life Stage, immunohistochemistry) PMID:12808038
- glp-1 (glp-1/Notch intracellular domain): (Nematoda Life Stage, immunohistochemistry) PMID:8168128
- mrg-1 (Mortality factor related protein 1): (Nematoda Life Stage, immunohistochemistry) PMID:17215300
- unc-40 (Netrin receptor unc-40): (Nematoda Life Stage, in situ reporter) PMID:8861903
- tbx-38 (T-box protein 38): (Nematoda Life Stage, in situ reporter) PMID:15056620; (Nematoda Life Stage, immunohistochemistry) PMID:15056620
- sdz-33 (F-box associated domain-containing protein sdz-33): (Nematoda Life Stage, in situ reporter) PMID:15581881
- nhr-2 (Nuclear hormone receptor family member nhr-2): (Nematoda Life Stage, immunohistochemistry) PMID:9133437; (Nematoda Life Stage, in situ reporter) PMID:9133437
- sdz-4 (F-box domain-containing protein): (Nematoda Life Stage, in situ reporter) PMID:15581881
- plp-1 (Transcriptional activator plp-1): (Nematoda Life Stage, immunohistochemistry) PMID:19084000
- tbx-37 (T-box protein 37): (Nematoda Life Stage, in situ reporter) PMID:15056620
- mes-3 (Polycomb protein mes-3): (Nematoda Life Stage, immunohistochemistry) PMID:11729149
- sdz-36 (SKN-1 Dependent Zygotic transcript): (Nematoda Life Stage, in situ reporter) PMID:15581881
- sun-1 (Sun domain-containing protein 1): (Nematoda Life Stage, immunohistochemistry) PMID:15100407
- ceh-43 (Homeobox domain-containing protein;Homeobox protein ceh-43): (Nematoda Life Stage, in situ reporter) PMID:11747075
- inx-3 (Innexin-3): (Nematoda Life Stage, immunohistochemistry) PMID:12679112
- cnd-1 (Neurogenic differentiation factor 1): (Nematoda Life Stage, in situ reporter) PMID:10976055; (Nematoda Life Stage, in situ reporter) PMID:18587405
- ceh-16 (Homeobox protein engrailed-like ceh-16): (Nematoda Life Stage, in situ reporter) PMID:15659483
